Organism: Homo sapiens
Source: Enrichr library Rummagene kinases
Set type: gene sets mined from supplementary tables of open-access papers
Resource: https://rummagene.com/

Genes (15):
- RASEF (RAS and EF-hand domain containing)
- RNF212 (ring finger protein 212)
- RPS6KA2 (ribosomal protein S6 kinase A2)
- SCIN (scinderin)
- SESN3 (sestrin 3)
- SLC12A3 (solute carrier family 12 member 3)
- SLC2A12 (solute carrier family 2 member 12)
- SLITRK4 (SLIT and NTRK like family member 4)
- SORL1 (sortilin related receptor 1)
- SPINK6 (serine peptidase inhibitor Kazal type 6)
- SPOCD1 (SPOC domain containing 1)
- STK33 (serine/threonine kinase 33)
- TDRD9 (tudor domain containing 9)
- TNFRSF11B (TNF receptor superfamily member 11b)
- TUSC3 (tumor suppressor candidate 3)

Gene list: PMC3851178-pone.0080597.s009.pdf-27-ENSG00000004799 PDK4
Study: PMC3851178
